# Endometrial Stromal Tumors

Organism: Homo sapiens
Source: Harmonizome dataset DisGeNET Gene-Disease Associations
Set type: disease
Association: gene-disease associations curated from genetic association studies
Measurement: genetic association by data aggregation from genome-wide association and other genetic association studies

Genes (9):
- MME (membrane metalloendopeptidase)
- CTNNB1 (catenin beta 1)
- PHF1 (PHD finger protein 1)
- WT1 (WT1 transcription factor)
- MDM2 (MDM2 proto-oncogene)
- YWHAE (tyrosine 3-monooxygenase/tryptophan 5-monooxygenase activation protein epsilon)
- SUZ12 (SUZ12 polycomb repressive complex 2 subunit)
- CCND1 (cyclin D1)
- JAZF1 (JAZF zinc finger 1)

Link: https://www.disgenet.org/browser/0/1/0/C0334695
